Organism: Caenorhabditis elegans
Source: WormBase phenotype annotations

Genes whose perturbation gives this phenotype (1):
- gna-2 (glucosamine-phosphate N-acetyltransferase): (allele) WBPaper00028588

Further genes annotated to more specific terms (151):
agef-1, algn-2, apc-1, apc-2, arf-1, arp-11, atad-3, atp-3, atx-2, B0280.17, C07H6.10, C14B9.15, C36A4.4, C47G2.3, C49A9.9, cbd-1, ccf-1, cct-2, cct-5, cdc-42, cdk-1, cgh-1, chs-1, cogc-4, cpg-1,
cpg-2, csg-1, csg-3, csg-6, csg-8, cta-3, ctps-1, cyk-3, cyp-31A2, cyp-31A5, czw-1, dad-1, dgtr-1, dhc-3, E02H9.3, eef-2, egg-6, eif-3.C, eif-3.I, emb-1, emb-11, emb-12, emb-19, emb-20, emb-27,
emb-30, emb-8, emc-2, erfa-1, F38A1.8, F45G2.8, F49C12.12, fars-1, fasn-1, fdps-1, fzy-1, gfat-1, gfat-2, ggtb-1, gld-2, H06I04.9, hmgr-1, hmgs-1, hsp-4, ifet-1, ify-1, imb-3, K06H7.1, K10D2.5, let-711,
lin-45, linc-135, lpin-1, mek-2, memi-3, mig-22, npp-20, nud-1, oops-1, ostb-1, ostd-1, pab-1, pars-1, perm-1, perm-2, perm-3, perm-5, pgm-3, plk-1, pod-1, pod-2, ptc-1, ptr-2, puf-11, puf-3,
R186.3, R186.8, rab-11.1, rab-6.1, rack-1, ran-1, ribo-1, rmd-1, rme-2, rpl-10a, rpl-30, rplp-0, rpn-3, rpn-7, rps-16, rps-27A, rpt-2, rpt-5, rsl-24D1, sds-22, sec-16A.1, sec-24.2, sep-1, smgl-1, snap-1,
snr-1, snr-7, spcs-3, sqt-1, sqv-4, stt-3, syx-4, syx-5, T01C3.11, tfg-1, trcs-1, trpp-3, ucr-11, vha-10, vha-11, vha-12, vha-14, vha-17, vha-19, vha-4, vps-4, wee-1.3, Y51A2A.4, Y51H7C.41, ykt-6,
ZK686.3

Phenotype: egg integrity defective early emb
The structure of the egg is impaired, flawed or no longer intact.
Identifier: WBPhenotype:0001178
Parent terms: is a early embryonic lethal; is a eggshell formation variant
Child terms with annotated genes: embryo osmotic integrity defective early emb (134); embryo osmotic pressure sensitive early emb (28)
